Organism: Homo sapiens
Source: Enrichr library lncHUB lncRNA Co-Expression
Set type: genes whose expression correlates most with the named gene across public RNA-seq samples
Resource: https://amp.pharm.mssm.edu/lnchub/

Genes (100):
NANOS3, NR6A1, L1TD1, ASIC3, WDR62, RNF17, USP6, POU5F1, ZNF578, ZNF492, REDIC1, NLRP9, ANHX, ZNF705D, DPPA5, OOEP, POU5F1B, CLEC9A, PHC1, DDX43, ZNF610, MSTO1, AEN, ZAN, SPMIP4,
RBMXL3, TBPL2, TSPY8, GPHA2, DAZL, RPL10L, C1orf146, DCAF4L2, NANOG, GDPD4, HIC2, TSPY1, MAGEB1, KLHL18, MEIOB, TPTE, TSPY10, RBMXL2, ABCD4, ZNF534, ZNF875, UTF1, KHDC3L, RBM46, C13orf42,
SOWAHD, OR7E24, GTSF1, OR52E8, SPATA22, ZNF335, C19orf85, TSPY4, PIF1, TPTE2, SH2D1B, NAA11, HERC5, WDHD1, SYCP2L, OR52E5, NPIPB11, DMRT1, NSMAF, MKRN1, CPEB1, SOCS4, SALL4, SPMIP9, TUBB8,
TSPY2, TSPY3, OR52E4, PHTF2, VENTX, NKX2-4, DEFB123, OR52E6, GIP, KCTD19, HDGFL1, AOC2, MAGEB2, HYAL4, ATXN3L, NASP, TDRD10, C19orf84, PRR22, ZNF676, ERVW-1, ZNF638, MAGEB3, DDX4, BEND3

Set: LINC01203
